Organism: Homo sapiens
Source: ChIP-Atlas target genes
Method: ChIP-seq peaks within 1 kb of the transcription start site, averaged over public experiments; at most 1,000 genes are listed

Genes ranked by mean peak score (1000):
SLC25A53, RBBP9, DCP1A, SLC44A1, N4BP2L2, PNPLA8, HIPK1, PNRC2, PGBD4, EMC7, GTF2A1, ZNF143, MLH1, EPM2AIP1, ARNT, CIAO3, ZMPSTE24, MRPS18B, NEURL4, YAE1, C19orf53, PSMD8, LEO1, ESCO1, HACD2,
CPPED1, ADSS2, NOL11, DCLRE1B, AP4B1, BTRC, PPP1R21, PTPN4, ATL2, DESI2, SLTM, CCNT1, PBLD, HNRNPH3, BROX, AIDA, NPAS4, ATP5MC1, IGBP1, RFX1, TOMM40, FAN1, WDR82, C1orf174, LONP1,
CATSPERD, USF1, MDM2, HCFC2, GLT8D2, ALG5, SDHAF4, ZNF790, TIAL1, TMEM87A, GANC, SCAMP4, ADAT3, TFAM, RTF2, PRKCSH, ODAD3, ACYP2, POMP, TBC1D17, AKT1S1, SUPT5H, XKR7, ZNF274, USP22,
KAT7, EIF3D, C2CD5, USP21, U2SURP, SYS1, ZC3H15, TYW3, CRYZ, DNAJC27, PSMF1, ZFP14, RBX1, UMPS, UBE3C, SUPT3H, ADPRHL1, RPL27, PRORP, PPP2R3C, GPN3, FAM216A, TSSK6, NDUFA13, UQCRC2,
MED23, KNOP1, ZNF839, RIF1, PEX14, OARD1, NFYA, HDAC4, PSMB6, STAM2, INSM2, NMT1, DCAKD, NAA35, SFT2D3, ZNF524, FIZ1, IQSEC3, CCP110, DERL1, YOD1, SMG7, GBE1, CSTF1, AURKA,
PHF5A, ACO2, TTI1, RPRD1B, EIF4E, DTWD2, CHMP4A, RRM1, DGAT1, RPL36, EMC4, TUFM, SH2B1, NDUFS4, RNF113A, NDUFA1, PCNX4, SCYL3, MRPL19, RPS14, SH3RF2, PLK4, CUL9, ZMAT2, EIF2S3,
PELP1, HNRNPC, UQCRB, KNTC1, TRAK2, STRADB, THAP6, SLC30A6, SLC39A13, AP5S1, DDX19A, ARMC1, TMX2, MED19, GDI2, MORF4L1, TBP, PSMB1, RFC2, RMND1, DCPH1, ZNF614, QTRT1, RMDN1, ZNF740,
CSAD, ZCCHC4, NCAPD2, MRPL51, LTBR, TATDN2, ZNF644, RAD23A, RBM12, CPNE1, NUBP1, EXOSC5, BCKDHA, INSIG2, TRAPPC8, TBL3, CTNNBL1, WDR74, TOMM7, SRSF11, LRRC40, RUVBL1, PLPP1, RPS7, ZNF518A,
RAE1, SUGP1, MAU2, THAP5, DUSP12, DNAJB9, UBL3, OGFOD1, NUDT21, SAFB2, SAFB, ATP5F1A, OSCAR, NDUFA3, ZFPL1, CDCA5, SCFD1, SF3B5, RNF103-CHMP3, RMND5A, TOMM6, MEIG1, LCMT2, MAPDA, ELOB,
CCDC90B, LUC7L3, ARL14EP, SZRD1, DYNLT2, ERMARD, INTS4, EIF4A1, SPRY2, DMTF1, RNF40, CFAP119, ZBTB40, NOP53, DRC8, CHGB, KRIT1, ANKIB1, PPP3CB, KPNA5, THTPA, LMF1, HEXIM2, ZNF207, XTBD1,
SKAP2, SLC39A9, ERH, ZFC3H1, THAP2, PARL, CD46, TGFBRAP1, SAMM50, SERP1, EIF2A, CXXC1, CCAR2, MRPL3, MIEF1, NUDT13, MFF, CD2BP2, USPL1, HMGB1, ZNF260, RAB37, MRPS28, MIA3, RWDD1,
EIF3F, RPL13A, TRAPPC3, MRPL44, IWS1, TRAPPC2L, GALNS, MFAP3, FAM114A2, PIGO, UBN1, GLYR1, NDUFV2, MDP1, MUL1, RBM5, CCDC59, GGCX, PTRHD1, CENPO, MED25, TMEM187, HCFC1, NUF2, STX16,
C14orf119, ACIN1, USP15, CCZ1B, PHF8, NECTIN2, NCSTN, COPA, NSRP1, TTC32, ITFG2, TPM3, RPL23A, HPS5, GTF2H1, PPP4R3B, SPTY2D1, SLC39A7, RXRB, NFYC, SMS, MPDU1, LOC100996842, DYNC2I2, HTR5A,
TINF2, RANBP3, BLOC1S6, C6orf89, NEK11, ASTE1, ECSIT, DARS2, CENPL, MPC2, DCAF6, ACTR3, SECISBP2L, IFT57, SEC23B, VTA1, NMBR, PISD, MYSM1, TRIAP1, NME1-NME2, NME1, MBD1, BRIX1, TFCP2,
MIS18A, TRUB2, COQ4, LEMD3, SNRPE, MAP1LC3B, FBXO31, DIABLO, CEBPZ, DPF2, LARS2, TMEM242, LMAN1, DDX41, TANGO6, SHOC2, MTREX, DHX29, BBIP1, SPAG16, TFB1M, SPAG7, TOMM20, RPIA, DMAC2,
SF3B1, C10orf143, DTD2, ZNF383, ZFAND4, TIGD1, EIF4E2, METTL9, BPNT1, SNRPB2, NOL7, EFTUD2, DNAAF19, SDHD, DCTN6, WTAP, SOD2, PABPN1, GLG1, HECTD1, PCBP1, TIA1, UBE2Q1, ABT1, MRPL58,
NUP153, SRCAP, LOC730183, MRPL54, APBA3, MAZ, SMIM26, METTL3, DDX1, TM9SF4, MED16, TRIP4, BOD1L1, MYG1, RPS11, C10orf88, WRAP73, SNX5, MGME1, TMEM230, CRKL, ASXL2, TOMM5, NAGK, OPA1,
DCP1B, CCDC43, CELSR3, OS9, SRP72, PPP1R11, TDP2, ACOT13, HEMK2, RPS15A, PES1, SF3A1, CRLS1, CCDC157, GOSR1, SF3B3, COG4, ANKEF1, BCDIN3D, IFT70A, CACYBP, SASS6, MTLN, CPLX2, REXO4,
SLC25A21, TAF15, TDG, DCTN4, TSN, SEC11A, GPS2, RBM27, ESD, USE1, SETDB1, ZNF16, MTRNR2L2, COPS8, TEX9, KDM5C, SSBP1, AMBP, GOPC, MTIF2, PUM3, NUTF2, CENPT, UGGT1, ASPH,
RBM28, TTC13, CREBL2, GCFC2, SLC7A6OS, PRMT7, FBXO38, TM9SF1, ZNF2, SRFBP1, OMA1, DAB1, PAPOLA, ASH2L, SF3B6, FAM228B, PSMD9, MTERF1, HPD, AQR, DCAF10, STAG2, AHR, ZBTB45, DCAF8,
KDM3A, MRPL38, KATNB1, RPL23, ARGLU1, TBCD, RANBP6, PSMD4, DPY19L4, NDUFS1, EEF1B2, MRPS31, MMADHC, AGTRAP, SNX17, SF3A3, EIF2B4, DDX18, CSNK2A1, PSMA6, RSPH3, FARSA, ERCC6L2, TIGD6, SNRPB,
HMGXB3, RTN4IP1, QRSL1, SIRT6, ANKRD24, METTL8, DCAF17, EIF2D, MTHFR, CLCN6, OTUB1, HIKESHI, RABAC1, MYH7B, GSS, TMEM186, PPP1R15B, PMM2, MRPS14, TPRKB, TMEM222, C12orf43, EEFSEC, GTF3C3, SMG5,
CASC3, ELP5, CTDNEP1, ZNG1B, SCAND1, SRP68, MRPL45, ZC3H4, RPS20, PRPSAP1, MED13, KCTD5, INTS12, GSTCD, TXNL4B, EIF2B5, DHX38, PRRC2A, WDR36, SKIC2, NELFE, SPHK2, RPL18, ZKSCAN8, ZNF335,
GTF2H3, EIF2B1, ORC4, MBD5, RSL1D1, UBR4, PEX3, ADAT2, NOL10, HEATR5A, ABCC6, DYNLT4, BTBD19, ABCF1, TOX4, TIMMDC1, RAB2B, NRDE2, GLRA1, TULP3, ICE2, TRMT11, ANGEL1, ANKRD36, NDUFC1,
NAA15, ZNG1E, ZNG1C, HNRNPUL1, ATP2C1, PNO1, POLR2J3, DHX8, SF3B4, MRPS18A, IPO4, MAGOHB, FAM162A, MIX23, RBM45, ATG14, MRPS33, PRR3, KANSL2, GOSR2, GNL1, ZC3H13, BUD13, UQCC4, TEFM,
IMMP1L, ELP4, ARID3B, HIBCH, LATS1, CPEB4, TFPT, PRPF31, MRPS35, AFF4, AARS2, POLR3E, THOC5, WIPF2, CSTF3, PHB2, SUGT1, PEX12, COPS7B, TTC14, MRPL48, ATG16L1, RAD50, ALG10B, LDAH,
COQ9, CIAPIN1, EXOC7, ZNF337, RUSF1, MDM4, UBE4A, CMTR1, SNRPD1, CMTR2, ACAD9, MAP3K14, ARID4A, ANGEL2, L1CAM, CEP295, WDR11, CHMP3, MRPS23, GINS1, ERAL1, BTF3, RPTOR, HSPE1-MOB4, HSPE1,
HSPD1, EMC2, MAP2K1, UQCC1, SDHB, FUS, MTRNR2L8, THBS4, MTX3, CEP126, RPL31, OXA1L, EIF2S1, ATP6V1D, THUMPD3, RPS3A, FBXL20, C16orf46, TVP23B, NOL8, KAT5, CENPP, NR1H3, KAZALD1, ACP2,
WDR43, UNC50, COA5, ERLEC1, ASB3, DPP8, OSBPL2, MRPL40, HIRA, RAB1B, PCBP2, TCP1, MRPL18, CLTC, SDR39U1, NUP35, CUEDC2, CCDC186, ERCC5, ANKRD36C, SART3, ISCU, UBAP2L, STX18, GRPEL2,
LTAP1, ZNF23, POLR3F, DZANK1, E2F6, MRPL33, LANCL2, CDK5RAP1, AP3S2, NFU1, MTF2, DNAJB12, HUS1, TRMT10A, SLC39A3, SEPTIN2, MTTP, MRPS9, HDLBP, ZNF451, COA3, CNTD1, PGAP2, ERCC4, CTNNB1,
GTF2H2C_2, PSMD12, TAB1, MBIP, TRMT6, MCM8, NOC3L, SNX11, RFC1, TRMT61B, EYA3, PCIF1, TNPO3, GTF2H2C, IKZF3, TSLIG3B, TFB2M, CNST, PLEKHM3, CCNL1, TMEM208, SLMAP, FBXL9P, AKR1A1, PDCD6,
PCNA, ETFDH, C4orf46, NDUFS3, KBTBD4, ATMIN, USP40, TCAIM, PPIL1, GFM1, RSL24D1, EAPP, CCDC124, TRMO, MRPL42, ALG10, LYRM4, FARS2, EFHC1, LTV1, TOMM22, TFIP11, SDHAF3, ALG8, NARF,
GLO1, FASTKD4, TBPL1, SLIRP, ALKBH1, PALB2, DCTN5, IRF3, GTF2H2, BCL2L12, ILF3, GART, COMMD1, CCT4, CCNT2, MRPL27, EME1, ZSCAN12, UBFD1, EARS2, EML4, MTPN, LUZP6, IDH3B, SNRPF,
MARCHF7, LSM5, GHITM, TOR1AIP1, NOLC1, FAM227B, DTWD1, SETDB2, RPL37, CAB39L, BRF2, NKIRAS2, HNRNPA1, DNAJC7, COQ5, CBX5, AP1G1, MOB4, KIF15, KIAA1143, TM2D1, FBXW2, PPP1R8, CWC25, GSK3B,
ZDHHC16, EXOSC1, PSME3, EXD2, COPS7A, NBPF1, TYW1, ZNF292, POLR2C, ECH1, MRPS15, PICALM, FANCL, TMEM101, MRPS10, ACTR2, NDUFAF5, MRPL21, IGHMBP2, ESF1, UQCC2, ERAP1, VPS25, ATR, EIF1B,
PMPCB, KATNA1, NECAP1, FANCF, IPO11, PDSS2, MRPS11, MRPL46, DDX17, FAM149B1, ECD, MRPS7, GGA3, TPR, ODR4, GSPT1, AASDH, TESK1, RAB5IF, ZNF76, CHD8, ZC3H6, RPS29, TMEM217, TBC1D22B,
ZDHHC3, WDR55, EXOSC7, TSLIG2, TACO1, ROMO1, NFS1, RPS12, SELENOF, SEC23A, HS2ST1, TOR1A, THG1L, PSMD3, RPL22, PGRMC2, NFX1, NAPEPLD, PPIL3, NIF3L1, MANBAL, DARS1, SRSF2, MFSD11, EEF1AKMT4-ECE2,
EEF1AKMT4, CCDC174, ALG3, ZBED5, STAT1, NUS1, AFTPH, SRPRA, SEC13, PRPF38B, DHRS4L2, PMS2, AIMP2, SOS1, SGTA, NME6, RPS19, RABGGTA, GDAP1, CCDC88A, TSEN34, MED4, MANF, LIN7C, EBAG9,
ZNF576, POLR1H, IRGQ, CERS6, ZSCAN30, AGPS, BARHL1, WDR35, TTPAL, ZNRD2, LRRC47, DNAJC10, SEC62, RRN3, CHCHD5, USP36, MED15, PPIH, MTX2, ATP6V1C1, SEC31A, ENDOV, UCHL5, RO60, PIGU,
SMDT1, RBM10, NDUFB11, GID8, DIDO1, NOP9, DHRS1, ZNG1F, VPS4B, THADA, PRDX3, CDS2, BORCS7, WDR27, C6orf120, PRPF6, TBC1D15, NUCLEOLIN, METTL16, BLOC1S5, TMEM127, REXO5, ERI2, DUS2, DDX28

Factor: THAP9 (THAP domain containing 9)
